Hammer Toe
Homo sapiens, Harmonizome dataset DisGeNET Gene-Phenotype Associations

Link: https://www.disgenet.org/browser/0/1/0/C1136179
Set type: phenotype
Association: gene-phenotype associations curated from genetic association studies
Measurement: genetic association by data aggregation from genome-wide association and other genetic association studies

Genes (46):
- AARS1 (alanyl-tRNA synthetase 1)
- ALDH18A1 (aldehyde dehydrogenase 18 family member A1)
- BCOR (BCL6 corepressor)
- BMPER (BMP binding endothelial regulator)
- BSCL2 (BSCL2 lipid droplet biogenesis associated, seipin)
- CHCHD10 (coiled-coil-helix-coiled-coil-helix domain containing 10)
- CHP1 (calcineurin like EF-hand protein 1)
- COA7 (cytochrome c oxidase assembly factor 7)
- DCAF8 (DDB1 and CUL4 associated factor 8)
- DHCR7 (7-dehydrocholesterol reductase)
- DYNC1H1 (dynein cytoplasmic 1 heavy chain 1)
- EGR2 (early growth response 2)
- FBN1 (fibrillin 1)
- GARS1 (glycyl-tRNA synthetase 1)
- GDAP1 (ganglioside induced differentiation associated protein 1)
- GJB1 (gap junction protein beta 1)
- GNB4 (G protein subunit beta 4)
- HARS1 (histidyl-tRNA synthetase 1)
- HSD17B4 (hydroxysteroid 17-beta dehydrogenase 4)
- IGHMBP2 (immunoglobulin mu DNA binding protein 2)
- INF2 (inverted formin 2)
- KIF1B (kinesin family member 1B)
- LMBR1 (limb development membrane protein 1)
- MFN2 (mitofusin 2)
- MPV17 (mitochondrial inner membrane protein MPV17)
- MPZ (myelin protein zero)
- MYH8 (myosin heavy chain 8)
- NEFL (neurofilament light chain)
- PDXK (pyridoxal kinase)
- PEX7 (peroxisomal biogenesis factor 7)
- PHYH (phytanoyl-CoA 2-hydroxylase)
- PIP (prolactin induced protein)
- PLEKHG5 (pleckstrin homology and RhoGEF domain containing G5)
- PMP22 (peripheral myelin protein 22)
- PRX (periaxin)
- RAB7A (RAB7A, member RAS oncogene family)
- REEP1 (receptor accessory protein 1)
- SACS (sacsin molecular chaperone)
- SBF2 (SET binding factor 2)
- SIGMAR1 (sigma receptor chaperone 1)
- SLC35A3 (solute carrier family 35 member A3)
- SPART (spartin)
- SYT2 (synaptotagmin 2)
- TRPV4 (transient receptor potential cation channel subfamily V member 4)
- TTPA (alpha tocopherol transfer protein)
- VCP (valosin containing protein)
